LINC02247
Homo sapiens, Enrichr library lncHUB lncRNA Co-Expression

Set type: genes whose expression correlates most with the named gene across public RNA-seq samples
Resource: https://amp.pharm.mssm.edu/lnchub/

Genes (100):
AGT, ALB, ANGPTL8, ANXA9, APOA2, APOC1, APOC2, APOC4-APOC2, APOE, ART3, BOLA1, CABP2, CACFD1, CCHCR1, CCL27, CEBPA, CHST13, CLN3, CRP, CUTA, CXXC5, DDT, DDTL, ENSA, F10,
FGF21, FKBPL, FRAT1, HDAC11, IFI27L1, ITGAD, ITIH3, KCNK7, KCTD17, KCTD6, KPLCE, KRT1, KRT10, LAGE3, LBHD2, LCE1A, LCE1B, LCE1C, LCE1D, LCE1E, LCE1F, LCE2B, LCE2C, LCE2D, LCE5A,
LCE6A, LORICRIN, LRRC45, MAFA, MBOAT4, MPST, MUSTN1, MYMX, NBPF4, NBPF6, NHERF2, NKPD1, NPB, NPW, NR0B2, NRM, OR4K17, OXER1, PAGR1, PAQR9, PARD6B, PDCD1, PLCXD1, PLIN5, PMVK,
PTGDS, RAB26, REEP6, RXRA, SAC3D1, SHFL, SIGIRR, SLC1A7, SLC22A9, SLC25A45, SLC49A3, SLX9, SRRD, SSNA1, SSTR5, STIMATE-MUSTN1, SYT12, TEX30, TFIP11, THEM5, TINCR, TOM1, TPRN, TPST2, VNN2
